Relations of Homo sapiens LRRN3 in MSigDB transcription factor motif sets, through Pathway Commons

LRRN3 has its expression controlled by AR; BACH2; ETS1; FOXO4; IRF8; JUN; LEF1; MYOD1; NHLH1; NR3C1; ONECUT1; OR5I1; POU2F1; REPIN1; RFX1; STAT5A; STAT6; TCF3; ZEB1.